Gene list: Follicular dendritic cell tumor
Species: Homo sapiens
Database: Enrichr library Rare Diseases GeneRIF Gene Lists
Set type: genes associated with a disease
Resource: https://www.ncbi.nlm.nih.gov/gene/about-generif

Genes (64):
- FSCN1 (fascin actin-bundling protein 1)
- TNFRSF9 (TNF receptor superfamily member 9)
- SSTR2 (somatostatin receptor 2)
- PTGS2 (prostaglandin-endoperoxide synthase 2)
- CDKN2A (cyclin dependent kinase inhibitor 2A)
- FDCSP (follicular dendritic cell secreted protein)
- CD80 (CD80 molecule)
- CD274 (CD274 molecule)
- LTA (lymphotoxin alpha)
- BRAF (B-Raf proto-oncogene, serine/threonine kinase)
- BCL6 (BCL6 transcription repressor)
- CCND1 (cyclin D1)
- TNFAIP2 (TNF alpha induced protein 2)
- CD209 (CD209 molecule)
- SELPLG (selectin P ligand)
- RHOA (ras homolog family member A)
- SNCG (synuclein gamma)
- MIR181A2 (microRNA 181a-2)
- MDM2 (MDM2 proto-oncogene)
- LMO2 (LIM domain only 2)
- PDPN (podoplanin)
- PRDM1 (PR/SET domain 1)
- SERPINA1 (serpin family A member 1)
- TRAF3 (TNF receptor associated factor 3)
- TNFSF14 (TNF superfamily member 14)
- MCL1 (MCL1 apoptosis regulator, BCL2 family member)
- CLDN1 (claudin 1)
- NKX2-1 (NK2 homeobox 1)
- STAT5A (signal transducer and activator of transcription 5A)
- GLI3 (GLI family zinc finger 3)
- TNFSF13B (TNF superfamily member 13b)
- CLU (clusterin)
- GCSAM (germinal center associated signaling and motility)
- LYVE1 (lymphatic vessel endothelial hyaluronan receptor 1)
- AKT1 (AKT serine/threonine kinase 1)
- CD86 (CD86 molecule)
- ADAM17 (ADAM metallopeptidase domain 17)
- ABCB1 (ATP binding cassette subfamily B member 1)
- CR2 (complement C3d receptor 2)
- CD9 (CD9 molecule)
- SPI1 (Spi-1 proto-oncogene)
- GJA1 (gap junction protein alpha 1)
- TUBB3 (tubulin beta 3 class III)
- BCL2 (BCL2 apoptosis regulator)
- TNFSF13 (TNF superfamily member 13)
- PIK3CA (phosphatidylinositol-4,5-bisphosphate 3-kinase catalytic subunit alpha)
- LTBR (lymphotoxin beta receptor)
- BTLA (B and T lymphocyte associated)
- CDA (cytidine deaminase)
- TNFSF9 (TNF superfamily member 9)
- TNFRSF14 (TNF receptor superfamily member 14)
- IRF8 (interferon regulatory factor 8)
- TNF (tumor necrosis factor)
- BCL2L11 (BCL2 like 11)
- NFKBIA (NFKB inhibitor alpha)
- IL15 (interleukin 15)
- CXCL13 (C-X-C motif chemokine ligand 13)
- PDCD1LG2 (programmed cell death 1 ligand 2)
- FCER2 (Fc epsilon receptor II)
- ICOS (inducible T cell costimulator)
- TSLP (thymic stromal lymphopoietin)
- SLC2A1 (solute carrier family 2 member 1)
- HLA-DQB1 (major histocompatibility complex, class II, DQ beta 1)
- TP53 (tumor protein p53)
